# structural constituent of nuclear pore

Organism: Caenorhabditis elegans
Source: Gene Ontology annotations
Aspect: molecular function
Evidence codes: IBA biological aspect of ancestor; IEA electronic annotation

The action of a molecule that contributes to the structural integrity of the nuclear pore complex, a protein-lined channel in the nuclear envelope that allows the transfer of macromolecules.

Genes annotated directly: enables, IBA (9):
npp-1, npp-14, npp-19, npp-2, npp-21, npp-3, npp-4, npp-6, npp-7

Genes annotated directly: enables, IEA; IBA (7):
Y75B8A.6, npp-11, npp-8, npp-13, npp-5, npp-10, npp-15

Identifier: GO:0017056
Synonyms: nucleocytoplasmic transporter activity
Parent terms: is a structural molecule activity
